# GOBP_PROTEIN_TRIMERIZATION

Organism: Homo sapiens
Source: MSigDB 2026.2.Hs, GO biological process

protein trimerization

Members (18):
- STEAP4 (STEAP4 metalloreductase)
- APP (amyloid beta precursor protein)
- CLYBL (citramalyl-CoA lyase)
- CDADC1 (cytidine and dCMP deaminase domain containing 1)
- PNPT1 (polyribonucleotide nucleotidyltransferase 1)
- MLKL (mixed lineage kinase domain like pseudokinase)
- CD74 (CD74 molecule)
- SLC1A2 (solute carrier family 1 member 2)
- SIGMAR1 (sigma receptor chaperone 1)
- P2RX7 (purinergic receptor P2X 7)
- P2RX3 (purinergic receptor P2X 3)
- SLC1A5 (solute carrier family 1 member 5)
- SCARA5 (scavenger receptor class A member 5)
- PXDN (peroxidasin)
- ALOX5AP (arachidonate 5-lipoxygenase activating protein)
- ITLN1 (intelectin 1)
- MIF (macrophage migration inhibitory factor)
- HLA-G (major histocompatibility complex, class I, G)

Exact source: GO:0070206
